regulation of cardiac muscle contraction by calcium ion signaling (GO:0010882)
Homo sapiens, miEAA, GO Annotations indirect mature

microRNAs (131):
- hsa-miR-3911
- hsa-miR-3161
- hsa-miR-877-3p
- hsa-miR-19a-3p
- hsa-let-7a-5p
- hsa-miR-375-3p
- hsa-miR-4784
- hsa-miR-548az-3p
- hsa-miR-15b-5p
- hsa-miR-8485
- hsa-miR-590-3p
- hsa-miR-644a
- hsa-let-7f-5p
- hsa-miR-3606-3p
- hsa-miR-16-5p
- hsa-miR-3157-3p
- hsa-miR-4533
- hsa-miR-484
- hsa-miR-26b-5p
- hsa-miR-575
- hsa-miR-4766-5p
- hsa-miR-3941
- hsa-miR-185-5p
- hsa-miR-3978
- hsa-miR-6780b-5p
- hsa-miR-4495
- hsa-miR-5582-3p
- hsa-miR-4265
- hsa-miR-4423-3p
- hsa-miR-874-3p
- hsa-miR-4683
- hsa-miR-4296
- hsa-miR-6888-5p
- hsa-miR-6822-3p
- hsa-miR-3185
- hsa-miR-199b-5p
- hsa-miR-223-5p
- hsa-miR-106b-5p
- hsa-miR-938
- hsa-miR-512-3p
- hsa-miR-5196-5p
- hsa-miR-122-5p
- hsa-miR-30e-5p
- hsa-miR-92a-3p
- hsa-miR-410-3p
- hsa-miR-5693
- hsa-miR-6124
- hsa-miR-647
- hsa-miR-8057
- hsa-miR-329-3p
- hsa-miR-218-5p
- hsa-miR-760
- hsa-miR-511-3p
- hsa-let-7b-5p
- hsa-miR-30b-5p
- hsa-miR-331-3p
- hsa-miR-5011-5p
- hsa-miR-548ar-3p
- hsa-miR-4781-5p
- hsa-miR-197-3p
- hsa-miR-574-5p
- hsa-miR-671-5p
- hsa-miR-25-3p
- hsa-miR-147a
- hsa-miR-4271
- hsa-miR-494-3p
- hsa-let-7c-5p
- hsa-miR-500a-5p
- hsa-miR-221-3p
- hsa-miR-1825
- hsa-miR-1226-3p
- hsa-miR-142-3p
- hsa-miR-190a-3p
- hsa-miR-4322
- hsa-miR-3150b-3p
- hsa-miR-6783-5p
- hsa-miR-6884-3p
- hsa-miR-944
- hsa-miR-4676-5p
- hsa-miR-507
- hsa-miR-192-5p
- hsa-miR-3622a-5p
- hsa-miR-4699-3p
- hsa-miR-30a-5p
- hsa-miR-548f-3p
- hsa-miR-4433b-3p
- hsa-miR-4747-5p
- hsa-miR-362-3p
- hsa-miR-3924
- hsa-miR-6886-3p
- hsa-miR-32-5p
- hsa-miR-599
- hsa-miR-501-5p
- hsa-miR-19b-3p
- hsa-miR-3133
- hsa-miR-4789-3p
- hsa-miR-30d-5p
- hsa-miR-146a-3p
- hsa-miR-31-5p
- hsa-miR-100-5p
- hsa-miR-15a-5p
- hsa-miR-92b-3p
- hsa-miR-30c-5p
- hsa-miR-3171
- hsa-miR-1305
- hsa-miR-568
- hsa-miR-7845-5p
- hsa-miR-195-5p
- hsa-miR-3148
- hsa-miR-513c-3p
- hsa-miR-4733-3p
- hsa-miR-3135a
- hsa-miR-5582-5p
- hsa-miR-557
- hsa-miR-4786-3p
- hsa-miR-17-5p
- hsa-miR-4775
- hsa-miR-6847-5p
- hsa-miR-548a-3p
- hsa-miR-4282
- hsa-miR-199a-5p
- hsa-miR-548e-3p
- hsa-miR-216b-3p
- hsa-miR-4668-3p
- hsa-miR-1-3p
- hsa-miR-335-5p
- hsa-miR-651-3p
- hsa-miR-513a-3p
- hsa-miR-186-5p
- hsa-miR-4725-3p
- hsa-miR-6867-5p
